Organism: Bos taurus
Source: Gene Ontology annotations
Aspect: biological process
Evidence codes: IBA biological aspect of ancestor

Genes annotated directly (2):
- STXBP1 (syntaxin binding protein 1): involved in, IBA
- STXBP2 (syntaxin binding protein 2): involved in, IBA

GO term: presynaptic dense core vesicle exocytosis
The secretion of molecules (e.g. neuropeptides and neuromodulators such as serotonin and dopamine) contained within a membrane-bounced dense in response to increased presynaptic cytosolic calcium levels.
Identifier: GO:0099525
Parent terms: is a calcium ion-regulated exocytosis of neurotransmitter; is a neuronal dense core vesicle exocytosis
